# galactosyltransferase activity

Organism: Sus scrofa
Source: Gene Ontology annotations
Aspect: molecular function
Evidence codes: IBA biological aspect of ancestor; IEA electronic annotation

Catalysis of the transfer of a galactosyl group to an acceptor molecule, typically another carbohydrate or a lipid.

Genes annotated directly (8):
- A0A287AN73: enables, IBA
- A4GALT (alpha 1,4-galactosyltransferase): enables, IBA; IEA
- B3GNT6 (UDP-GlcNAc:betaGal beta-1,3-N-acetylglucosaminyltransferase 6): enables, IBA; IEA
- B4GALT2 (beta-1,4-galactosyltransferase 2): enables, IBA
- B4GALT3 (beta-1,4-galactosyltransferase 3): enables, IBA; IEA
- B4GALT6 (beta-1,4-galactosyltransferase 6): enables, IEA
- B4GALT7 (beta-1,4-galactosyltransferase 7): enables, IEA
- LOC397380 (beta-1,4-galactosyltransferase 4): enables, IBA

Further genes annotated to more specific terms (15):
A0A287AIY2, GGTA1, B3GALT2, COLGALT1, QTGAL, A0A5G2QHX1, B4GALT1, COLGALT2, B3GALT1, B3GALNT1, B4GALT5, UGT8, B3GALT4, LALBA, B3GALT6

Identifier: GO:0008378
Parent terms: is a hexosyltransferase activity
Child terms with annotated genes: UDP-galactosyltransferase activity (21); beta-1,3-galactosyltransferase activity (6)
